Organism: Homo sapiens
Source: Probes & Drugs

Targets (5):
- CTSL (cathepsin L): biochemical pActivity 8.66
- CTSV (cathepsin V): biochemical pActivity 8.74
- CTSS (cathepsin S): biochemical pActivity 8.38
- CTSK (cathepsin K): inhibitor; covalent; biochemical pActivity 9.8; cellular pActivity 7.16
- CTSB (cathepsin B): biochemical pActivity 6.3

Compound: PD059579
